Organism: Drosophila melanogaster
Source: Gene Ontology annotations
Aspect: molecular function
Evidence codes: IEA electronic annotation; IKR key residues

Genes annotated directly: enables, IEA (114):
- CG11828 (uncharacterized protein)
- CG15539 (uncharacterized protein)
- CG15864 (uncharacterized protein)
- CG18231 (uncharacterized protein)
- CG18233 (uncharacterized protein)
- CG18234 (uncharacterized protein)
- CG18749 (uncharacterized protein)
- CG31013 (uncharacterized protein)
- CG31016 (uncharacterized protein)
- CG31524 (uncharacterized protein)
- CG32199 (uncharacterized protein)
- CG32201 (uncharacterized protein)
- CG34345 (uncharacterized protein)
- CG4174 (uncharacterized protein)
- CG9698 (uncharacterized protein)
- Coq6 (Coenzyme Q6)
- Cyp12a4 (Cytochrome P450 12a4)
- Cyp12a5 (Cytochrome P450 12a5)
- Cyp12b2 (Cytochrome P450 12b2)
- Cyp12c1 (Cytochrome P450 12c1)
- Cyp12d1-d (Cytochrome P450 12d1 distal)
- Cyp12d1-p (Cytochrome P450 12d1 proximal)
- Cyp12e1 (Cytochrome P450 12e1)
- Cyp18a1 (Cytochrome P450 18a1)
- Cyp28a5 (Cytochrome P450 28a5)
- Cyp28c1 (Cytochrome P450 28c1)
- Cyp28d1 (Cytochrome P450 28d1)
- Cyp28d2 (Cytochrome P450 28d2)
- Cyp301a1 (Cytochrome P450 301a1)
- Cyp303a1 (Cytochrome P450 303a1)
- Cyp304a1 (Cytochrome P450 304a1)
- Cyp305a1 (Cytochrome P450 305a1)
- Cyp308a1 (Cytochrome P450 308a1)
- Cyp309a1 (Cytochrome P450 309a1)
- Cyp309a2 (Cytochrome P450 309a2)
- Cyp310a1 (Cytochrome P450 310a1)
- Cyp311a1 (Cytochrome P450 311a1)
- Cyp312a1 (Cytochrome P450 312a1)
- Cyp313a1 (Cytochrome P450 313a1)
- Cyp313a2 (Cytochrome P450 313a2)
- Cyp313a3 (Cytochrome P450 313a3)
- Cyp313a4 (Cytochrome P450 313a4)
- Cyp313a5 (Cytochrome P450 313a5)
- Cyp313b1 (Cytochrome P450 313b1)
- Cyp316a1 (Cytochrome P450 316a1)
- Cyp317a1 (Cytochrome P450 317a1)
- Cyp318a1 (Cytochrome P450 318a1)
- Cyp49a1 (Cytochrome P450 49a1)
- Cyp4aa1 (Cytochrome P450 4aa1)
- Cyp4ac1 (Cytochrome P450 4ac1)
- Cyp4ac2 (Cytochrome P450 4ac2)
- Cyp4ac3 (Cytochrome P450 4ac3)
- Cyp4ad1 (Cytochrome P450 4ad1)
- Cyp4ae1 (Cytochrome P450 4ae1)
- Cyp4c3 (Cytochrome P450 4c3)
- Cyp4d1 (Cytochrome P450 4d1)
- Cyp4d14 (Cytochrome P450 4d14)
- Cyp4d2 (Cytochrome P450 4d2)
- Cyp4d20 (Cytochrome P450 4d20)
- Cyp4d21 (Cytochrome P450 4d21)
- Cyp4d8 (Cytochrome P450 4d8)
- Cyp4e1 (Cytochrome P450 4e1)
- Cyp4e2 (Cytochrome P450 4e2)
- Cyp4e3 (Cytochrome P450 4e3)
- Cyp4g1 (Cytochrome P450 4g1)
- Cyp4g15 (Cytochrome P450 4g15)
- Cyp4p1 (Cytochrome P450 4p1)
- Cyp4p2 (Cytochrome P450 4p2)
- Cyp4p3 (Cytochrome P450 4p3)
- Cyp4s3 (Cytochrome P450 4s3)
- Cyp6a13 (Cytochrome P450 6a13)
- Cyp6a14 (Cytochrome P450 6a14)
- Cyp6a17 (Cytochrome P450 6a17)
- Cyp6a18 (Cytochrome P450 6a18)
- Cyp6a19 (Cytochrome P450 6a19)
- Cyp6a2 (Cytochrome P450 6a2)
- Cyp6a20 (Cytochrome P450 6a20)
- Cyp6a21 (Cytochrome P450 6a21)
- Cyp6a22 (Cytochrome P450 6a22)
- Cyp6a23 (Cytochrome P450 6a23)
- Cyp6a8 (Cytochrome P450 6a8)
- Cyp6a9 (Cytochrome P450 6a9)
- Cyp6d2 (Cytochrome P450 6d2)
- Cyp6d4 (Cytochrome P450 6d4)
- Cyp6d5 (Cytochrome P450 6d5)
- Cyp6g1 (Cytochrome P450 6g1)
- Cyp6g2 (Cytochrome P450 6g2)
- Cyp6t1 (Cytochrome P450 6t1)
- Cyp6t3 (Cytochrome P450 6t3)
- Cyp6u1 (Cytochrome P450 6u1)
- Cyp6v1 (Cytochrome P450 6v1)
- Cyp6w1 (Cytochrome P450 6w1)
- Cyp9b1 (Cytochrome P450 9b1)
- Cyp9b2 (Cytochrome P450 9b2)
- Cyp9c1 (Cytochrome P450 9c1)
- Cyp9f2 (Cytochrome P450 9f2)
- Cyp9h1 (Cytochrome P450 9h1)
- dib (disembodied)
- Hph (HIF prolyl hydroxylase)
- PH4alphaEFB (prolyl-4-hydroxylase-alpha EFB)
- PH4alphaMP (prolyl-4-hydroxylase-alpha MP)
- PH4alphaNE1 (prolyl-4-hydroxylase-alpha NE1)
- PH4alphaNE2 (prolyl-4-hydroxylase-alpha NE2)
- PH4alphaNE3 (prolyl-4-hydroxylase-alpha NE3)
- PH4alphaPV (prolyl-4-hydroxylase-alpha PV)
- PH4alphaSG1 (prolyl-4-hydroxylase-alpha SG1)
- PH4alphaSG2 (prolyl-4-hydroxylase-alpha SG2)
- phtm (phantom)
- Plod (procollagen lysyl hydroxylase)
- sad (shadow)
- shd (shade)
- spo (spook)
- spok (spookier)
- sud1 (sudestada1)

Shown not to apply (2):
- Cyp6a16 (Cytochrome P450 6a16): enables, IKR PMID:11179683
- Cyp9f3 (Cytochrome P450 9f3): enables, IKR PMID:11179683

Further genes annotated to more specific terms (68):
CG4036 Asph Kdm4A Nos ifc CG30053 Tbh Desat1 Fa2h Kdm2 Kdm5 Kdm3 cn JMJD5 Ho Tet nero JMJD7 CG10600 Tmlh CG17807 CG9747 Fmo-1 CG33099 Mical
CG5321 Cyt-b5-r Utx JMJD4 Phyhd1 CG31021 Fmo-2 ple Kdm4B PPO1 CG15531 Su(var)3-3 Fad2 Trhn NO66 CG11162 HSPBAP1 JMJD6 Desat2 CG31371 CG14130 stw Hn CG17928 CG1998
Coq7 nvd CG2211 PPO3 Phm CG14331 CG5346 CG9743 CG6144 Kua CG14630 AlkB CG33093 CG5235 olf413 PPO2 CG10814 CG8630

GO term: oxidoreductase activity, acting on paired donors, with incorporation or reduction of molecular oxygen
Catalysis of an oxidation-reduction (redox) reaction in which hydrogen or electrons are transferred from each of two donors, and molecular oxygen is reduced or incorporated into a donor.
Identifier: GO:0016705
Parent terms: is a oxidoreductase activity
Child terms with annotated genes: ecdysone 20-monooxygenase activity (1); 3-demethoxyubiquinol 3-hydroxylase activity (1); 2-oxoglutarate-dependent dioxygenase activity (59); oxidoreductase activity, acting on paired donors, with incorporation or reduction of molecular oxygen, NAD(P)H as one donor, and incorporation of one atom of oxygen (6); oxidoreductase activity, acting on paired donors, with incorporation or reduction of molecular oxygen, reduced flavin or flavoprotein as one donor, and incorporation of one atom of oxygen (6); oxidoreductase activity, acting on paired donors, with incorporation or reduction of molecular oxygen, reduced iron-sulfur protein as one donor, and incorporation of one atom of oxygen (4); oxidoreductase activity, acting on paired donors, with incorporation or reduction of molecular oxygen, reduced pteridine as one donor, and incorporation of one atom of oxygen (3); oxidoreductase activity, acting on paired donors, with incorporation or reduction of molecular oxygen, reduced ascorbate as one donor, and incorporation of one atom of oxygen (4); oxidoreductase activity, acting on paired donors, with incorporation or reduction of molecular oxygen, another compound as one donor, and incorporation of one atom of oxygen (7); oxidoreductase activity, acting on paired donors, with oxidation of a pair of donors resulting in the reduction of molecular oxygen to two molecules of water (12); deoxyhypusine monooxygenase activity (1); FAD-dependent H3K4me/H3K4me3 demethylase activity (1)
